language disorder
Rattus norvegicus, Alliance of Genome Resources disease annotations

A communication disorder that involves the processing of linguistic information.

Identifier: DOID:93
Synonyms: acquired language disorder; acquired language disorders; language disorders
Parent terms: is a communication disorder
Child terms with annotated genes: neurodevelopmental disorder with variable motor and speech impairment (1); Li-Takada-Miyake syndrome (1); neurodevelopmental disorder with thin corpus callosum, hypotonia, and absent language (1); dyslexia (8); Language Development Disorders (17)
Evidence codes: IEA electronic annotation

Associated genes (11):
- Arpc4 (actin related protein 2/3 complex, subunit 4): implicated via orthology, IEA based on ARPC4 (Hsa)
- Ube4a (ubiquitination factor E4A): implicated via orthology, IEA based on UBE4A (Hsa)
- Gabbr1 (gamma-aminobutyric acid type B receptor subunit 1): implicated via orthology, IEA based on GABBR1 (Hsa)
- Drd2 (dopamine receptor D2): implicated via orthology, IEA based on DRD2 (Hsa)
- Cct3 (chaperonin containing TCP1 subunit 3): implicated via orthology, IEA based on CCT3 (Hsa)
- Ankk1 (ankyrin repeat and kinase domain containing 1): implicated via orthology, IEA based on ANKK1 (Hsa)
- Gria2 (glutamate ionotropic receptor AMPA type subunit 2): implicated via orthology, IEA based on GRIA2 (Hsa)
- Taf8l1 (TATA-box binding protein associated factor 8 like 1): implicated via orthology, IEA based on TAF8 (Hsa)
- Foxp2 (forkhead box P2): implicated via orthology, IEA based on FOXP2 (Hsa)
- Taf8 (TATA-box binding protein associated factor 8): implicated via orthology, IEA based on TAF8 (Hsa)
- Cacna1i (calcium voltage-gated channel subunit alpha1 I): implicated via orthology, IEA based on CACNA1I (Hsa)

Further genes annotated to more specific terms (26):
- Cacna1c (calcium voltage-gated channel subunit alpha1 C)
- Chd3 (chromodomain helicase DNA binding protein 3)
- Cntnap2 (contactin associated protein 2)
- Dcdc2a (doublecortin domain containing 2a)
- Dclk1 (doublecortin-like kinase 1)
- Dclk2 (doublecortin-like kinase 2)
- Dhx30 (DExH-box helicase 30)
- Dnaaf4 (dynein axonemal assembly factor 4)
- Drd4 (dopamine receptor D4)
- Eef1d (eukaryotic translation elongation factor 1 delta)
- Fbxw7 (F-box and WD repeat domain containing 7)
- Foxp1 (forkhead box P1)
- Gamt (guanidinoacetate N-methyltransferase)
- Gon4l (gon-4 like)
- Med16 (mediator complex subunit 16)
- Nav3 (neuron navigator 3)
- Orai1 (ORAI calcium release-activated calcium modulator 1)
- Rnu4-2 (RNA, U4 small nuclear 2)
- Stim1 (stromal interaction molecule 1)
- Tanc1 (tetratricopeptide repeat, ankyrin repeat and coiled-coil containing 1)
- Tanc2 (tetratricopeptide repeat, ankyrin repeat and coiled-coil containing 2)
- Tiam1 (TIAM Rac1 associated GEF 1)
- Tiam2 (TIAM Rac1 associated GEF 2)
- Tm4sf20 (transmembrane 4 L six family member 20)
- Tnpo1 (transportin 1)
- Tnpo2 (transportin 2)
